Organism: Homo sapiens
Source: Harmonizome dataset Tabula Sapiens Gene-Cell Associations
Set type: cell type
Association: gene-cell type associations by differential expression of gene across cell types
Measurement: gene expression by RNA-seq

Genes (100):
- NKX3-1 (NK3 homeobox 1)
- RDH11 (retinol dehydrogenase 11)
- SLC30A4 (solute carrier family 30 member 4)
- NEFH (neurofilament heavy chain)
- SLC45A3 (solute carrier family 45 member 3)
- PDE11A (phosphodiesterase 11A)
- STEAP2 (STEAP2 metalloreductase)
- RLN1 (relaxin 1)
- ANO7 (anoctamin 7)
- KIF5C (kinesin family member 5C)
- ELK4 (ETS transcription factor ELK4)
- FOLH1 (folate hydrolase 1)
- CFAP69 (cilia and flagella associated protein 69)
- SLC2A12 (solute carrier family 2 member 12)
- PRKG2 (protein kinase cGMP-dependent 2)
- MSMB (microseminoprotein beta)
- ZNF532 (zinc finger protein 532)
- NIPAL3 (NIPA like domain containing 3)
- CREB3L4 (cAMP responsive element binding protein 3 like 4)
- TENM1 (teneurin transmembrane protein 1)
- TRPM8 (transient receptor potential cation channel subfamily M member 8)
- ASTN2 (astrotactin 2)
- RAB3B (RAB3B, member RAS oncogene family)
- SLCO5A1 (solute carrier organic anion transporter family member 5A1)
- CPNE4 (copine 4)
- TTC6 (tetratricopeptide repeat domain 6)
- KLK2 (kallikrein related peptidase 2)
- KLK4 (kallikrein related peptidase 4)
- GREB1 (growth regulating estrogen receptor binding 1)
- NWD1 (NACHT and WD repeat domain containing 1)
- NPY (neuropeptide Y)
- GNG4 (G protein subunit gamma 4)
- TMEFF2 (transmembrane protein with EGF like and two follistatin like domains 2)
- PPM1E (protein phosphatase, Mg2+/Mn2+ dependent 1E)
- RFPL2 (ret finger protein like 2)
- LRRC9 (leucine rich repeat containing 9)
- OR51E1 (olfactory receptor family 51 subfamily E member 1)
- SYT7 (synaptotagmin 7)
- TXNDC16 (thioredoxin domain containing 16)
- ZNF761 (zinc finger protein 761)
- OR51E2 (olfactory receptor family 51 subfamily E member 2)
- CHRNA2 (cholinergic receptor nicotinic alpha 2 subunit)
- PDE9A (phosphodiesterase 9A)
- ENHO (energy homeostasis associated)
- CHRM1 (cholinergic receptor muscarinic 1)
- PDE8B (phosphodiesterase 8B)
- SLC39A6 (solute carrier family 39 member 6)
- SLC44A4 (solute carrier family 44 member 4)
- TMPRSS2 (transmembrane serine protease 2)
- AMD1 (adenosylmethionine decarboxylase 1)
- SPDEF (SAM pointed domain containing ETS transcription factor)
- ATP2C1 (ATPase secretory pathway Ca2+ transporting 1)
- CDYL2 (chromodomain Y like 2)
- FAM135A (family with sequence similarity 135 member A)
- GABRG3 (gamma-aminobutyric acid type A receptor subunit gamma3)
- EFCAB12 (EF-hand calcium binding domain 12)
- EPHA5 (EPH receptor A5)
- MYBPC1 (myosin binding protein C1)
- DHRS7 (dehydrogenase/reductase 7)
- LPAR3 (lysophosphatidic acid receptor 3)
- GK5 (glycerol kinase 5)
- BMPR1B (bone morphogenetic protein receptor type 1B)
- PRIM2 (DNA primase subunit 2)
- STYK1 (STY kinase 1)
- SLC22A17 (solute carrier family 22 member 17)
- OPRK1 (opioid receptor kappa 1)
- ZNF827 (zinc finger protein 827)
- CDK19 (cyclin dependent kinase 19)
- STXBP5L (syntaxin binding protein 5L)
- RFPL1 (ret finger protein like 1)
- STXBP5 (syntaxin binding protein 5)
- HOXB13 (homeobox B13)
- CSGALNACT1 (chondroitin sulfate N-acetylgalactosaminyltransferase 1)
- POTEI (POTE ankyrin domain family member I)
- CPE (carboxypeptidase E)
- RTN1 (reticulon 1)
- SLC22A23 (solute carrier family 22 member 23)
- WNK4 (WNK lysine deficient protein kinase 4)
- TESK2 (testis associated actin remodelling kinase 2)
- ABCC11 (ATP binding cassette subfamily C member 11)
- KCNH6 (potassium voltage-gated channel subfamily H member 6)
- PPP3CA (protein phosphatase 3 catalytic subunit alpha)
- DMXL1 (Dmx like 1)
- SLC26A5 (solute carrier family 26 member 5)
- UNC13B (unc-13 homolog B)
- SLC15A2 (solute carrier family 15 member 2)
- RAB27B (RAB27B, member RAS oncogene family)
- SP8 (Sp8 transcription factor)
- P2RY1 (purinergic receptor P2Y1)
- TBL1Y (transducin beta like 1 Y-linked)
- GRIN3A (glutamate ionotropic receptor NMDA type subunit 3A)
- FOXA1 (forkhead box A1)
- ZNF613 (zinc finger protein 613)
- SORD (sorbitol dehydrogenase)
- CPNE6 (copine 6)
- OR51D1 (olfactory receptor family 51 subfamily D member 1)
- RCAN3 (regulator of calcineurin 3)
- POTEE (POTE ankyrin domain family member E)
- SYT16 (synaptotagmin 16)
- JAKMIP3 (Janus kinase and microtubule interacting protein 3)

Gene list: Prostate-luminal cell of prostate epithelium
luminal cell of prostate epithelium from prostate associated with CL_0002340 (Tabula Sapiens)
